Organism: Homo sapiens
Source: Harmonizome dataset HMDB Metabolites of Enzymes
Set type: metabolite
Association: protein-metabolite associations by manual literature curation
Measurement: association by literature curation

Genes (34):
APOB, CPT1A, APOE, PNPLA3, LIPG, MOGAT2, MTTP, LPL, CD36, LIPC, CES1, CPT1B, APOA5, CETP, DGAT2, SLC27A1, MGLL, LIPA, PLB1, MOGAT3, PNPLA4, PNLIPRP1, APOC3, CEL, CPT2,
MOGAT1, APOA4, DGAT1, P4HB, LIPE, LIPF, PNLIPRP2, APOA1, PNLIP

Gene set: TG(24:0/18:4(6Z,9Z,12Z,15Z)/22:6(4Z,7Z,10Z,13Z,16Z,19Z))
Link: http://www.hmdb.ca/metabolites/HMDB47603
